Organism: Schizosaccharomyces pombe
Source: Gene Ontology annotations
Aspect: biological process
Evidence codes: EXP inferred from experiment; IBA biological aspect of ancestor; IGI genetic interaction; IMP mutant phenotype

Genes annotated directly (19):
- arf6 (ADP-ribosylation factor-like protein Arf6): involved in, IMP PMID:34958661
- ark1 (aurora kinase): involved in, IMP (happens during cellular response to nutrient) PMID:21965528
- cdc13 (G2/M B-type cyclin Cdc13): involved in, IMP PMID:32084401
- cdc25 (protein tyrosine phosphatase Cdc25): involved in, IMP PMID:1703321; IMP PMID:2665944; IMP PMID:3955656; IBA
- cdr1 (serine/threonine protein kinase (NIM1 family) Cdr1/Nim1): involved in, IGI with wee1 PMID:3453113; IMP PMID:7681363; IGI with cdc25 PMID:9135149
- cdr2 (serine/threonine protein kinase Cdr2): involved in, IMP PMID:20974849; IGI with pom1 PMID:24316795; IMP PMID:9843572
- csk1 (cyclin-dependent kinase-activating kinase Csk1): involved in, EXP PMID:10226032
- dnt1 (nucleolar protein Dnt1): involved in, IMP PMID:24006256
- fin1 (NIMA-like serine/threonine protein kinase Fin1): involved in, IMP PMID:22684255; EXP PMID:23333317
- plo1 (Polo kinase Plo1): involved in, IMP PMID:15917811; IMP (happens during cellular response to nutrient) PMID:21965528
- pyp3 (protein tyrosine phosphatase Pyp3): involved in, IMP PMID:1464318
- sid2 (serine/threonine protein kinase (NDR family) Sid2): involved in, IMP PMID:22684255
- sin1 (MAP kinase-interacting protein Sin1): involved in, IMP PMID:10428959
- ssp1 (calcium/calmodulin-dependent (CaMKK) protein kinase Ssp1): involved in, IMP PMID:24508166
- sty1 (mitogen-activated protein kinase Sty1): involved in, IMP PMID:10428959; IMP PMID:7501024; IMP PMID:7657164
- syt22 (guanyl-nucleotide exchange factor): involved in, IMP PMID:34958661
- tor1 (TORC2 serine/threonine protein kinase Tor1): involved in, IMP PMID:19546237
- wis1 (mitogen-activated protein kinase kinase Wis1): involved in, IMP PMID:1756736
- zds1 (zds family phosphatase type A regulator Zds1): involved in, IBA

Further genes annotated to more specific terms (2):
- igo1 (serine/threonine protein phosphatase inhibitor Igo1)
- ppk18 (serine/threonine protein kinase Ppk18)

GO term: positive regulation of G2/M transition of mitotic cell cycle
Any signaling pathway that activates or increases the activity of a cell cycle cyclin-dependent protein kinase to modulate the switch from G2 phase to M phase of the mitotic cell cycle.
Identifier: GO:0010971
Synonyms: positive regulation of mitotic entry
Parent terms: is a regulation of G2/M transition of mitotic cell cycle; is a positive regulation of mitotic cell cycle phase transition; is a positive regulation of cell cycle G2/M phase transition
Regulates: positively regulates G2/M transition of mitotic cell cycle
Child terms with annotated genes: positive regulation of G2/M transition of mitotic cell cycle involved in cellular response to nitrogen starvation (2)
